# Manchette

Organism: Homo sapiens
Source: Harmonizome dataset COMPARTMENTS Curated Protein Localization Evidence Scores 2025
Set type: cellular component
Association: protein-cellular component associations by integrating evidence from manual literature curation
Measurement: association by literature curation

A conical shaped array of microtubules that completely covers the nucleus of a spermatid, thought to be involved in sperm head elongation. (Gene Ontology, GO_0002177)

Genes (13):
IFT88, CCDC42, PPP1R42, IFT20, SPAG17, LRGUK, STK33, CFAP53, CFAP221, ODF1, CCDC181, SPEF2, DRC9

Link: http://amigo.geneontology.org/amigo/term/GO:0002177
